microRNA set: Ral protein signal transduction (GO:0032484)
Species: Homo sapiens
Database: miEAA, GO Annotations indirect mature

microRNAs (73):
hsa-miR-4786-3p, hsa-miR-6875-3p, hsa-miR-4510, hsa-miR-96-5p, hsa-miR-6873-5p, hsa-miR-127-5p, hsa-miR-4434, hsa-miR-4725-3p, hsa-miR-6766-5p, hsa-miR-7843-3p, hsa-miR-1908-5p, hsa-miR-6760-5p, hsa-miR-1252-3p, hsa-miR-6818-5p, hsa-miR-147a, hsa-miR-5703, hsa-miR-6780b-5p, hsa-miR-519b-3p, hsa-miR-4651, hsa-miR-583, hsa-miR-6505-3p, hsa-miR-29a-3p, hsa-miR-4642, hsa-miR-20a-5p, hsa-miR-617,
hsa-miR-5682, hsa-miR-6129, hsa-miR-1276, hsa-miR-4509, hsa-miR-4311, hsa-miR-3646, hsa-miR-608, hsa-miR-29c-3p, hsa-miR-93-5p, hsa-miR-106b-5p, hsa-miR-365a-3p, hsa-miR-491-5p, hsa-miR-6127, hsa-miR-4796-3p, hsa-miR-125b-5p, hsa-miR-4659b-3p, hsa-miR-106a-5p, hsa-miR-6871-3p, hsa-miR-4711-5p, hsa-miR-28-5p, hsa-miR-526b-3p, hsa-miR-548ah-5p, hsa-miR-2110, hsa-miR-6867-5p, hsa-miR-708-5p,
hsa-miR-4659a-3p, hsa-miR-519a-3p, hsa-miR-4271, hsa-miR-3139, hsa-miR-519c-3p, hsa-miR-29b-3p, hsa-let-7a-5p, hsa-miR-20b-5p, hsa-miR-519d-3p, hsa-miR-3609, hsa-miR-5010-3p, hsa-miR-4744, hsa-miR-4516, hsa-miR-365b-3p, hsa-miR-4635, hsa-miR-95-5p, hsa-miR-6130, hsa-miR-92a-2-5p, hsa-miR-7112-3p, hsa-miR-6756-5p, hsa-miR-6878-5p, hsa-miR-17-5p, hsa-miR-6133
